Malaria
Homo sapiens, Enrichr library Rare Diseases GeneRIF ARCHS4 Predictions

Set type: genes associated with a disease
Resource: https://www.ncbi.nlm.nih.gov/gene/about-generif

Genes (200):
HLA-B, HLA-E, CEBPB, CLEC7A, TNFRSF14, NCF1, AQP9, ELL, GPR84, ARHGAP27, RXRA, TMEM127, ADCY7, CD163, OGFRL1, CYBB, FCGR3A, CD300LB, FMNL1, HCLS1, FURIN, C5AR1, EVI2B, NINJ1, TOM1,
CASP5, LILRB3, SBNO2, APBB1IP, RASSF5, NLRC4, P2RY13, MGAT1, ABTB1, ARAP1, PTPRJ, MX2, C1QC, TYROBP, ZC3H12A, SIRPA, ADGRE5, CD68, SQOR, NPL, AP5B1, EHBP1L1, SPI1, IL10RA, NAMPT,
CYTH1, ACSL1, MAN2B1, IL13RA1, NCF1C, LILRB4, LYN, STAB1, PLEKHO2, IL6R, NCF2, ELF4, STAT6, OSCAR, ARRB2, PILRA, WIPF1, CMKLR1, PRKCD, FERMT3, AOAH, CTSB, IFNGR2, TNIP1, VAV1,
GMIP, TBXAS1, CCR5, BCL3, NCF4, SLC43A2, CCRL2, FCGRT, NFKB2, LGALS9, LILRA6, EFHD2, ADA2, ARHGAP30, CHST11, PPP1R18, LAMP1, ADAM8, TNFAIP2, HK3, DOCK2, TEP1, TAP1, PLBD1, GBP2,
EMILIN2, FCER1G, TGFB1, TYMP, SIGLEC1, SLC15A3, IGF2R, APOBR, PIK3R5, RPS6KA1, CSF2RB, TLN1, RIN3, NOD2, CCR1, C3AR1, SLC6A6, PSAP, RNF149, EHD1, CPPED1, CHST15, PTAFR, STX11, IRF1,
LITAF, PLCB2, TRIM25, TMBIM1, ITGAX, WAS, GRN, LRP10, OGFR, MYO1F, TNFRSF1A, UNC93B1, LAPTM5, FPR2, GPSM3, HCK, PPM1M, LILRB2, CD274, LRRC25, MAP2K3, LCP2, SLC11A1, CASP4, ALOX5,
CD14, NADK, AMPD3, ADGRE2, STK40, NCF1B, RELB, RHOG, IFI30, SIGLEC9, PIK3AP1, NCKAP1L, TLR2, TLR8, THEMIS2, PLAUR, SMAP2, CLEC4E, FTL, MPEG1, PICALM, NFAM1, CTSS, CD53, STXBP2,
LCP1, CSF1R, CYTH4, TPP1, SECTM1, GNAI2, ZDHHC18, TLR1, CYBA, TNFRSF1B, VASP, VSIR, CREG1, MYO9B, CD4, TCIRG1, KLF13, ITGAM, TLR4, FGR, IL17RA, MOB3C, CTSZ, HLA-A, RNF19B
